microRNA set: Highly expressed in Endothelial progenitor cell
Species: Homo sapiens
Database: miEAA, Cellular miRNAome Highly expressed mature

microRNAs (11):
- hsa-let-7a-5p
- hsa-let-7f-5p
- hsa-miR-142-5p
- hsa-miR-150-5p
- hsa-miR-181a-5p
- hsa-miR-191-5p
- hsa-miR-21-5p
- hsa-miR-22-3p
- hsa-miR-26a-5p
- hsa-miR-92a-3p
- hsa-miR-99b-5p
